# decreased transcription from CRE promoter during cellular response to miconazole

Organism: Schizosaccharomyces pombe
Source: PomBase single-locus phenotype annotations

A cellular process phenotype observed in the vegetative growth phase of the life cycle in which transcription from a promoter that contains one or more CRE elements occurs to a lower extent than normal during a cellular response to miconazole.

Genes whose perturbation gives this phenotype (1):
- sty1 (mitogen-activated protein kinase Sty1): sty1delta (deletion, reporter gene assay) PMID:26108447

Identifier: FYPO:0005499
Synonyms: decreased transcription from CRE promoter during cellular response to miconazole during vegetative growth
Parent terms: is a decreased transcription from CRE promoter
